Organism: Homo sapiens
Source: Harmonizome dataset DisGeNET Gene-Disease Associations
Set type: disease
Association: gene-disease associations curated from genetic association studies
Measurement: genetic association by data aggregation from genome-wide association and other genetic association studies

Genes (22):
ADGRV1 TCTN3 MYO7A POGZ USH2A PDZD7 CDH23 FGFR1 KRAS PCDH15 USH1C CIB2 ACTG1 EHMT1 USH1G HNF1B LHX1 ACTB SHPK MYO5A MBTPS2 WHRN

Gene list: Subcortical Cerebral Atrophy
Atrophy of the cerebral subcortical white and gray matter, termed subcortical atrophy, reflects loss of nerve cells in the basal ganglia or fibers in the deep white matter. (Human Phenotype Ontology, HP_0012157)
Link: https://www.disgenet.org/browser/0/1/0/C4023018
